# pentose-phosphate shunt

Organism: Danio rerio
Source: Gene Ontology annotations
Aspect: biological process
Evidence codes: IEA electronic annotation

The metabolic process in which glucose-6-phosphate is oxidized to form carbon dioxide (CO2) and ribulose 5-phosphate, coupled to reduction of NADP+ to NADPH; ribulose 5-P then enters a series of reactions that can yield biosynthetic precursors (ribose-5-phosphate and erythrose-4-phosphate) and glycolytic intermediates (fructose-6-phosphate and glyceraldehyde-3-phosphate).

Genes annotated directly: involved in, IEA (5):
g6pd, h6pd, pgd, pgls, shpk

Further genes annotated to more specific terms (1):
- tkta (transketolase a)

Identifier: GO:0006098
Synonyms: hexose monophosphate pathway; pentose phosphate pathway; pentose phosphate shunt; pentose-phosphate pathway
Parent terms: is a NADPH regeneration; is a glucose 6-phosphate metabolic process
Child terms with annotated genes: pentose-phosphate shunt, oxidative branch (4); pentose-phosphate shunt, non-oxidative branch (1)
